C6orf226 (Homo sapiens): relations recorded in curated interaction databases

C6orf226 interacts with ACAA1 (IntAct/BioGRID) [PMID 26186194, 28514442, 33961781]; APPBP2 (IntAct/BioGRID) [PMID 25416956, 32296183]; CCNDBP1 (IntAct/BioGRID) [PMID 25416956, 31515488]; HNRNPK (IntAct/BioGRID) [PMID 25416956, 29892012]; KRT40 (IntAct/BioGRID) [PMID 25416956]; PEX7 (IntAct/BioGRID) [PMID 26186194, 28514442, 33961781]; PHYH (IntAct/BioGRID) [PMID 28514442, 33961781]; TEX11 (IntAct/BioGRID) [PMID 25416956].